Organism: Homo sapiens
Source: Enrichr library PheWeb 2019
Set type: genes mapped to variants associated with a trait
Resource: http://pheweb.sph.umich.edu/

Genes (13):
- ZFPM2 (zinc finger protein, FOG family member 2)
- GPR107 (G protein-coupled receptor 107)
- GPALPP1 (GPALPP motifs containing 1)
- COP1 (COP1 E3 ubiquitin ligase)
- TRIML1 (tripartite motif family like 1)
- THRB (thyroid hormone receptor beta)
- GALR1 (galanin receptor 1)
- TERB2 (telomere repeat binding bouquet formation protein 2)
- POU2F1 (POU class 2 homeobox 1)
- LRRTM4 (leucine rich repeat transmembrane neuronal 4)
- DPP6 (dipeptidyl peptidase like 6)
- RMI1 (RecQ mediated genome instability 1)
- DAB1 (DAB adaptor protein 1)

Set: Cysts of the jaws
